beta-fructofuranosidase activity
Candidozyma auris, Gene Ontology annotations

Catalysis of the reaction: a fructofuranosylated fructofuranosyl acceptor + H2O = a non fructofuranosylated fructofuranosyl acceptor + a beta-D-fructofuranoside.

Identifier: GO:0004564
Synonyms: beta-D-fructofuranoside fructohydrolase activity
Parent terms: is a hydrolase activity, hydrolyzing O-glycosyl compounds
Child terms with annotated genes: sucrose alpha-glucosidase activity (1)
Aspect: molecular function
Evidence codes: IEA electronic annotation

Genes annotated directly (1):
- B9J08_004534: enables, IEA
